GO term: mitochondrion localization
Species: Aspergillus nidulans FGSC A4
Database: Gene Ontology annotations
Description: Any process in which a mitochondrion or mitochondria are transported to, and/or maintained in, a specific location within the cell.
Identifier: GO:0051646
Synonyms: establishment and maintenance of mitochondria localization; establishment and maintenance of mitochondrion localization; localization of mitochondria; localization of mitochondrion; mitochondria localization; mitochondrial localization
Parent terms: is a organelle localization
Child terms with annotated genes: mitochondrion distribution (7); establishment of mitochondrion localization (3)
Aspect: biological process
Evidence codes: IBA biological aspect of ancestor

Genes annotated directly (1):
- ANIA_06897 (mitofusin): involved in, IBA

Further genes annotated to more specific terms (8):
- ANIA_00673 (actin-related protein 2)
- ANIA_01093 (dynamin-related GTPase MGM1)
- ANIA_05786 (mitochondrial distribution and morphology protein)
- ANIA_08065 (actin-related protein 2/3 complex subunit 3)
- ANIA_08874 (dynamin-related GTPase DNM1)
- clu1
- gem1 (ERMES complex Ca(2+)-binding regulatory GTPase GEM1)
- phb1 (prohibitin subunit PHB1)
